Organism: Homo sapiens
Source: Harmonizome dataset GAD Gene-Disease Associations
Set type: disease
Association: gene-disease associations curated from genetic association studies
Measurement: genetic association by data aggregation from genome-wide association and other genetic association studies

Genes (15):
CYP17A1, CYP1A2, GCK, GFPT1, GPI, HK2, IDO2, KRAS, MTRR, NAT1, NAT2, OGT, SMAD4, SULT1A1, TP53

Gene list: carcinoma, pancreatic ductal; pancreatic neoplasms
disease cluster belonging to disease group cancer (Genetic Association Database)
